# very-long-chain (3R)-3-hydroxyacyl-CoA dehydratase activity

Organism: Macaca mulatta
Source: Gene Ontology annotations
Aspect: molecular function
Evidence codes: IEA electronic annotation

Catalysis of the reaction: a very-long-chain (3R)-3-hydroxyacyl-CoA = H2O + a very-long-chain (2E)-enoyl-CoA. This reaction is the third (dehydration) step of the four-step fatty acid elongation cycle in the endoplasmic reticulum that extends fatty acids of C-16 or longer with an additional 2-C unit.

Genes annotated directly: enables, IEA (4):
HACD1 HACD2 HACD3 HACD4

Identifier: GO:0102158
Synonyms: very-long-chain 3-hydroxyacyl-CoA dehydratase activity
Parent terms: is a (2E)-enoyl-CoA hydratase activity
